Gene set: Cortical amygdalar area, anterior part, layer 2
Species: Mus musculus (genes given as human orthologs)
Database: Harmonizome dataset Allen Brain Atlas Adult Mouse Brain Tissue Gene Expression Profiles
Set type: tissue
Association: gene-tissue associations by differential expression of gene across tissues
Measurement: gene expression by in situ hybridization

High expression (730):
PRSS21 MUCL3 SNIP1 MORN2 BCL9 PCDH11X NIPBL TNFAIP3 TCEAL9 TMEM120B PIGM MIA2 RBM41 NUP43 SELE CD209 HLTF SCN5A CFAP119 FUT2 PLD3 DLG5 GMDS PABPN1L SPTBN4
SLC35G6 WDR19 CYP3A7 CRISP2 RAB19 PBLD PNCK PXMP2 NANP DMRTB1 GLRA3 NTAN1 KLK12 ZNF483 TCF23 PROC GPATCH1 ACTL6B ALKBH2 AP5M1 ZBTB7C AFP KREMEN2 ZCCHC18 PSAP
TMEM213 SPACA1 GPRC6A LIME1 PRPF19 ADCY4 NT5DC2 SLC44A3 RAC1 SLC67A2 EIF4G1 IFNAR1 TMIE SLC25A26 SIM1 TBPL1 GDF1 VEGFC CASZ1 SDCBP2 SLC43A1 POLR2B PRR15L SWI5 SMAGP
KCNJ16 SLC52A2 MAD2L1BP PDE6A KIFC2 IL2RG SOAT2 UVSSA MRGPRX2 RNPEPL1 SHCBP1L MYH11 FASTKD3 VLDLR RNASE12 ACY1 SNCB KRT24 CSE1L TMEM179 GABRB1 AURKC AMIGO3 E2F2 SLC31A2
TBP ADGRL3 SELENOW RNASEK ASIC2 STAC2 RNF167 RAB11FIP3 TOX3 BDH2 CSTF2 MAP3K12 SQOR FAHD1 EIPR1 KTI12 NME3 TEKT3 COPG1 SKP1 CAMK2D TRAPPC6B GTSF1L GPS2 PCDHA4
SSBP2 CCDC42 CCDC159 LPIN3 CCDC93 GNPAT MCOLN2 LRBA CRIM1 EIF4G3 CDH16 PRR12 TRAPPC2L NLGN2 SCGB3A2 PTBP3 MBOAT7 EEFSEC BEX1 INHA CLDN10 MRPL52 TRIB2 DHRS11 SLC25A43
MRPL44 ROR2 CELF3 UCP2 CHMP4C ZGPAT ERN2 DCUN1D3 PRPH PNRC2 PTPN6 MDH1B AEBP2 TSGA10IP ZC3H10 ZWINT ALDH6A1 AUP1 AP2A2 TWIST1 ZNF638 ZNF524 SLF2 ATP6V0B NLE1
FNBP4 TRIM63 SLC34A2 GDF6 TFPT CSPG4 TSR3 RBM39 ZSWIM1 SORCS2 SV2A POGLUT2 MEF2B ANTXRL C4orf17 MACC1 ATP5MC1 HENMT1 KPRP LANCL2 CDK5R1 FAM241B ATP2B4 VPS16 PPP1R7
ARF1 SYN2 SMYD3 PSMB5 RAD51AP1 IL17B ERCC6L MACIR COPS8 KYNU MST1R KDELR1 MRPL58 ERBB4 METAP2 GARIN1B NMI RBKS EIF4ENIF1 BAZ1B RAB2A YOD1 UBL4A PAK3 RCC1L
BCL9L FNDC4 PIWIL1 GATA3 PCGF1 NUDCD3 TSPAN10 AURKB NAB1 FGF2 TMEM126A ILDR1 GTF2F1 MRRF ADM FXN BCCIP SFXN2 DDX25 MCEE ALDH3A2 TFAP2A SF3A1 GIN1 FLVCR1
MRPS18C TCP1 SNRNP27 KDF1 MRPL27 AP2S1 GTF2H1 SPTLC1 TRIM26 COXFA4L3 CYP2E1 PSMD10 ANGPTL7 TMEM52 EPHX3 CDC42EP5 PFDN1 FNDC3A ACOT8 SNURF CBX5 POMK LOC102288414 TMC4 EYA2
GALNT11 ANXA10 PRSS46P PACSIN1 SEPTIN6 IMPG2 CARM1 LRRC25 ANKMY2 ERLIN1 SIX1 SEMA6B RNF214 RPRM DHX30 ADCY6 LMO7 ANTXR2 YLPM1 IFT56 SSR4 FCER2 HNRNPK NPAS4 NHLRC2
ZNF12 SLC16A14 SKAP2 DEUP1 CDON GTF2F2 LYPD1 RTL3 CRISP1 SGCE MSX2 IGFBPL1 KIN RUNX1T1 STAT5B ABHD5 PQBP1 ERLEC1 NLGN3 PTPRN2 FCGR1A KCNV2 NOP16 LCK TRA2A
MFAP2 GMEB1 ATF6 HMG20B MIOS RCC1 TAPBPL C11orf58 RNF25 MS4A13 PLEKHA1 AADAT LIPG PAQR3 GRHL1 SLC44A4 RHBDF2 HES5 CFAP95 KCNF1 CPNE6 SHLD2 GPR162 TACR1 CENPM
SLC51A CDHR1 MRPS31 PXN NMT2 HNRNPD FOXJ3 PROZ TMEM248 HAND1 ZNF148 OTUD6A BRIP1 SPMIP10 LOC728763 FCSK CAPN9 CXCL16 AP1S1 SOCS5 SMPD4 KIF23 SLC22A12 CPSF3 WFIKKN2
MYBPC3 ARL13B CRTC2 ITFG1 B4GALT6 WDR74 SORBS2 RPS15 TSPYL1 PSMB8 RAB12 HOXB1 AFG3L2 CFAP251 SLC30A8 SLC25A23 UMOD TRAM1 POMGNT2 HARBI1 LILRA5 CD2AP OMA1 SAA1 APOF
CSTPP1 PTGER4 EPX SDC3 PNLIPRP2 KRAS DHRS4 ABCA8 RAB27A PLAC1 SRPK1 AP2M1 PRR14 OCLN PDSS1 JUN GET4 AK1 EGLN2 CCR5 YWHAG AHR CA13 SLC41A3 EIF4EBP3
SPPL3 WNT1 BLCAP PRNP MAP3K6 ABL1 IFT20 TRIQK RNF224 TIPIN USP16 CDC37 MCAT STIM1 SPMIP5 ABTB1 RAD51C NCSTN IL25 DMBT1 RGL1 SLC46A3 RMND1 EMC4 PRKCQ
XRCC6 HOXD13 AHSG NIM1K TMEM68 RNFT2 MRPS5 SLC22A1 MAFB SLC23A1 ANKZF1 FBXO16 TMEM35A UNC5D NPAT NLRP4 CCDC137 SPATA6 CABP5 SPON2 FJX1 IGSF8 KIAA0825 MRPL1 HTR2A
TMA16 KRT1 B3GALNT1 PPM1M CNGA1 ARIH2 SGMS2 ZCCHC9 PAH ILKAP LAT2 CAPN13 THUMPD1 WNT9A IGBP1 MDP1 MTCL3 LRRC69 TMEM140 HBS1L PPIA SLC16A8 HNF1B UBE2H BANP
FBXO43 RNF121 LIPI MYO1E JAGN1 FBXW9 MBL2 MARCKSL1 POFUT4 FSAF1 ZBTB22 SLC25A22 LARS1 CHCHD6 SLC25A38 VPS26B MRPL11 MEP1A GPA33 TIMM50 PADI6 CHD3 PTPRN GRIK1 NUTF2
ACVR2A PGBD1 LIMD2 RNF130 TRPA1 HRAS RCCD1 MYCBP PUS10 NDN KRT27 CMPK1 ZNRF2 PTH1R SEZ6L NUMBL C19orf18 RPL21 TMLHE EIF2B2 CUL1 POLR3C FBXO45 TFF3 ZFAND3
ENTR1 SERP2 FABP3 PSMB10 ADCY3 MTHFD1L SYTL1 CPSF6 ANKS1B YIPF5 CFB BROX TFEB SLCO2B1 LAS1L CPLANE1 PICK1 BLOC1S1 ARL1 FBXO8 ADAMTS13 NUDC TEX38 CDK7 ADGRG4
TEP1 GSDMA TJP1 CCIN TPP1 DDX3Y ZBTB34 MANEA PECR RAD54B PDXP SSH3 KCTD19 YIPF4 CEP15 IL4R LPAR2 MELTF AVEN MYRIP THOC3 ZNF354A VPS37B CCDC63 RLIG1
SOST SSTR1 MFNG SHC2 FOXL1 INTS13 IGFBP1 PKIG CCL2 ATP6V0C EVC KDM4B B4GALNT3 POC1A BOP1 FLRT3 RRP36 PLEKHG4 NANOS2 NNMT TNFAIP6 BIK MEFV ST14 ZFP28
CNBP DSG1 HNRNPDL KRT80 PDS5A LRRC18 NDC80 KBTBD7 ANKRD65 DPEP1 OR13G1 GNB1L P2RY12 ATP11B GNRH1 COMMD5 LY6H PUM1 UPP1 GBP4 FBXL2 RAB20 PPP2CA ST8SIA6 EIF4EBP2
ZNF613 REEP3 GPR85 UVRAG NXNL1 ATP6V1B1 SYT13 SMIM8 WDR43 SLC30A2 TCIM ATP6V0D2 SH3PXD2B CD247 ANAPC13 HSF1 SLC28A2 NSUN2 MYT1L TRIM25 RXRB TMEM218 TMCC3 ELK3 WNT5A
N4BP2L1 CABIN1 CPA3 POU2AF1 LCMT1 AMZ2 FBXL16 DUSP26 MYF6 USP24 ROBO4 EMG1 TRIM27 GJB2 PCK1 FIS1 WDR47 SCN3B TCL1A NME4 GINS4 HAUS3 SDCCAG8 SCP2 TRIM28
APOA4 DACT1 MACO1 GNL3L CYP4F22 KDM8 MTRF1L LRFN5 GCC2 FLI1 YIPF6 PES1 ANGEL1 NUP88 TERT GNAZ H2AZ1 SRD5A2 CNKSR1 CSMD3 SLC25A35 IL17A BUB1 PRKACB CHST1
RTN1 ARMC7 RBFOX1 EXO5 FNDC7

Low expression (839):
ZSWIM5, TLR5, HAS2, ZFP36L2, TPD52L2, LETM2, AZIN2, ANGPT4, MCCC1, CPVL, DSCC1, RINL, TMEM252, PAQR8, BACH2, ATP11A, CECR2, ZNF260, RGS9BP, ATR, UBE3C, C2orf81, SCGN, IL17RE, TP63,
OR13C8, ABHD14A, UBXN7, TIPARP, OR2B11, HDHD3, FGD3, KNSTRN, TIFA, TBCD, BPHL, OR4K5, TP53BP2, ZBTB40, SLC20A1, SYCE1, TLR1, TPX2, DRC4, RTKN2, CPLX1, GPM6A, PIEZO1, ETFB, AMN,
ZNF266, PSME3IP1, SLC30A4, SLFN12L, POLD4, LLGL1, VAMP5, STARD5, GPAT4, SOWAHB, C9orf72, CASQ1, FAM185A, LYPLA1, SEMA7A, MYB, HDX, EGFLAM, DOK1, PRKRA, AKR1B1, ATRX, SLC5A12, CDKN2B, PADI2,
AGO1, ZFP30, ATP6V1G2, PAQR6, PLCE1, IAH1, ARID4B, BLOC1S6, MYO10, TMEM126B, MCM8, BRDT, KLHL9, TAS2R1, CIB3, LPAR6, POPDC1, LVRN, QRICH2, NAP1L3, RAB39B, IARS2, COL27A1, MED18, MGAT4B,
MTMR1, PATZ1, SLC35D2, ABCA1, PHLPP1, WNT7B, KRT6B, ADPRM, N4BP3, CNN3, ITGB1BP1, SEPTIN7, LOC101929469, ODR4, ACBD4, CPNE1, IHO1, PDCL, SLC16A1, NCR1, TCIRG1, MEN1, SMARCD2, PMEL, RDH14,
SLC22A4, EMB, CLUH, IL15RA, RUVBL2, ZNF354B, SLC16A12, PDCL3, PSMB2, UQCR10, GHSR, ANXA9, TICRR, TSPAN11, ACTBL2, TMT1A, OR52B4, ING1, AGO3, VANGL1, KBTBD11, ACTL7A, CENPO, PDCD1, EIF3K,
RBPJ, MED19, CNPPD1, FAF2, DDIT3, PCID2, OPTC, GLB1L3, AGL, PPTC7, MCM6, COL2A1, BACE1, GTF2B, KCNMB1, GNB3, ZC3H12C, TDRD1, MTUS1, POM121L2, NR0B2, HTR4, THY1, ABCA6, CLCA4,
CCR4, PKN3, TBX21, FAM170A, ADAMTSL3, SLC12A5, METTL1, TRMT1L, AVPR2, ZDHHC9, EEIG1, MAP3K4, RNF128, ATP5F1A, ABCB9, FAM193A, COX7B, CPM, MICALL2, FOXN4, RUSF1, DCAF8, PNN, SLC25A39, EXOG,
XPC, KLC4, SQSTM1, ADIPOR2, ADAM9, CISH, TUT1, WFIKKN1, TNXB, NMRAL1, TNFRSF10A, SOS2, STOX1, EML3, NFASC, ZNF804B, RPS6KA1, CNTNAP2, GPC2, FAM161B, KNOP1, TPI1, PM20D1, DISP1, PREP,
MRFAP1, WNK1, NUP133, GYS1, TRAP1, MTHFD1, WNT8B, ST6GALNAC4, MGMT, FRMD4B, NR2E3, CST8, EPGN, ARL14EP, WDR72, LRRC8C, TMEM71, IGF1R, NDUFAF7, LIG4, NFAT5, DENND6A, VHL, RAD50, MARCHF11,
ETFDH, PCGF2, PPARD, C8orf82, WWP1, IFTAP, ANXA6, SLC35B1, PDE7A, CCDC61, IK, SP1, NFE2L3, MXD1, IMPA1, LRIF1, SNX14, PLA2G4F, CLEC4D, LOC101928991, FBXO24, OXA1L, GSR, HOXA5, NLRP9,
ASCC1, CLDN22, HAPSTR1, PTPRM, ACADL, ANTKMT, OCIAD1, TLL1, TOM1L2, PPP1R14A, CLEC10A, FASTKD2, SMAD6, NR1D2, PUS3, EHMT1, CKAP5, TAF15, RPL7L1, MBD2, SLC13A2, COPS3, NAP1L4, YBX3, PDE1C,
GARIN5A, MLPH, CLVS1, JRKL, FAM78B, TMEM132C, SYNPO2L, METTL5, SH2D1B, ZNF182, CADPS, COL8A1, COP1, DMAP1, LTC4S, OFD1, IL11RA, MIGA1, EIF4A2, SCNM1, UBASH3A, REPS2, KITLG, ANKH, CARMIL1,
NKAIN3, SCAND1, DNAJC11, MTSS1, IBA57, DMAC2L, CEBPG, PROM2, CTTNBP2NL, ACYP1, CIB4, PCGF3, CXCL3, TAS2R40, TPRKB, MTREX, STK25, DHDDS, TBC1D23, MROH1, RTEL1, PRKN, ENTREP1, TYW1, RBM15B,
GTPBP8, NTN4, TUBA3E, TLCD3B, ATIC, COLEC11, PHKG2, STXBP3, IDH3G, MRPS11, SAXO4, ZCCHC2, CLSTN2, DNAJC25, PMM2, KIF5A, AGBL2, AK4, HSP90B1, KIF13B, SLC71A1, PI4K2A, CIZ1, IDUA, UBE2D3,
KLK6, OR4N5, MIX23, CGNL1, HSPG2, DRG1, ZNF169, NARS1, TMEM95, YIF1B, PSAT1, MVB12B, ZRANB1, TAS2R38, ZFP1, GGCX, ABCC2, SPTAN1, ACSS2, ARHGEF10L, CNIH2, EID1, HEMGN, TAFAZZIN, ASB14,
BIN3, VMP1, ZBTB41, ASB10, CXXC4, CTRC, ZNF639, PDCD2, LSM1, LSP1, EYA4, TRIM56, SNX19, CIMIP4, ZMYM2, HCCS, SUCLG1, RRP1B, HERC4, EPPIN, MVB12A, PIGX, KIF13A, TIMM10, SEC24A,
SEMA4A, GPBP1L1, CHFR, ZMYND19, PSAPL1, LRMDA, ZFP82, PLEKHA2, MMP14, RPS17, CFAP43, VEGFD, KCNC2, GINS1, NR1I2, PHF7, PLIN3, BICD1, NUP54, CCR2, PRAM1, OR51E1, BACC1, ZNF711, PTGER1,
FAM53C, VSTM4, BCL2A1, OAT, HIPK1, WDR59, PKD2L1, SLC5A1, UBE4A, PIK3AP1, NOM1, TPO, CCDC90B, LARP4, ADAD2, RANBP6, ECI1, NPC1, NRBP1, CP, ECH1, CDX4, EOGT, PTPRC, RPRD1B,
FBXO33, RUFY2, TRMU, CABP4, ABTB2, RALGAPA1, PTCHD1, SLC15A3, SRPRB, HOPX, RGS5, SLC18A2, SPAG11B, PIKFYVE, PYCR2, UBR1, GRM6, SIRT2, DUSP10, F11R, GAB1, CPXM1, HIBCH, GPX2, TYMP,
FOXJ1, AGAP3, QNG1, TSC22D3, SNPH, VEGFB, BMP5, EHD3, UBA7, IGF2R, HUS1B, CD36, ELAC2, DIP2C, NFIB, PHF8, RABAC1, ADGRA3, RALB, PSEN2, NAPSA, POU2F3, SCAPER, HADHA, MRPL47,
PSTK, CLDN11, SNAPC3, RUSC1, NIPAL4, FBXL5, MAPKAPK3, RAB22A, SNRNP35, EFS, EEA1, HR, CDC42BPB, ZNF704, PARVA, TIRAP, TCFL5, TMEM192, MAP3K11, NFATC3, ORAI2, SCAP, ARHGAP21, MRPL18, NEIL1,
TTC9C, FAM135A, SIAH1, TCP11L1, CLDN4, ARHGEF10, GAREM1, METTL26, BCLAF3, AWAT2, ONECUT2, SARM1, STX8, LDAH, APBA2, RPL15, CFAP58, GDPD3, TONSL, UAP1L1, RTRAF, COX4I1, SMC2, CLEC1A, ZNF251,
COX5A, MSS51, PPP1R3D, KCNJ10, MTERF2, GHITM, PRSS35, TMPRSS3, SVOPL, EIF3E, MVD, RPP25, HAUS2, TP53I13, RORA, GSS, PUSL1, MYO1D, CA12, PSMD7, PLCL1, POLA1, FRY, IWS1, ZSCAN22,
TMTC3, WDTC1, CHCHD3, MIA3, TELO2, GOLIM4, NFATC2, IDH3B, HCN4, PITX1, RHBDL2, GOLPH3, PDE3A, ABCA4, P2RY1, ADAM15, SLC25A40, DIAPH1, DAND5, PTRH1, P2RX6, OTX1, LRRC46, CALCB, NAIF1,
ANKRD34B, POLR1C, STRN3, CHCHD1, NDUFB5, STK38L, GEMIN5, RLIM, SLC25A17, CLN6, LOC100505478, ST6GAL2, LIF, BYSL, UBXN1, SGO2, NUDCD1, BLTP3A, CCDC97, SGSM3, ARID5A, RDH16, JADE3, GREM1, PCBD2,
LOC728637, PCDHB15, FGF18, ANGPTL3, FAM216B, PREX2, RALGAPA2, CORO1B, CD84, NBEAL2, SSU72, CPNE3, ATG9B, VASH2, GFRA3, GSDME, CPSF4L, TXNDC17, TALDO1, TSPAN17, WNT6, GBE1, CRBN, MUS81, ITGB2,
SLC15A5, UBA1, PGC, DNM1, VEPH1, CDR2L, JCAD, IFT172, CABYR, PHIP, CCSER1, UFSP2, TNKS2, METTL21C, STK31, BSDC1, TRPM8, FBXL17, DSCAM, EIF1B, CHGB, ZFP69, TBX3, ESRRG, HEATR5B,
C22orf23, RAB34, RNF103, IL10, PSMA8, DDX55, UROD, TJP3, CHST4, PJVK, NOTCH2, AIFM3, TSPAN32, TTF2, IMPDH1, OR10A2, ACOT13, NEU1, RAB37, ADCK5, H1-6, RSPO1, ELF3, FAM221B, ZNF648,
UGGT1, ENPP4, MBOAT1, SDHD, AHCYL2, DYRK1B, CYTH1, UTP3, SFXN5, UGCG, ANO10, BICD2, NUDT18, PALS2, FAM117B, PROP1, MDGA2, ZNF407, MAP1B, P2RX4, DGKA, RBPJL, CD63, FBXW5, LSG1,
DYTN, RBM27, PC, UQCR11, LYRM4, DGUOK, KAZALD1, KLHDC9, SPTSSB, SLC28A3, IGDCC4, ZFP91, ZNF707, UEVLD, DDX10, RPS4Y1, CLCN7, ABI1, TAF11, KCNJ11, GATAD2A, CFAP126, FAM227A, GPR107, NAALADL1,
LAMTOR2, NFIA, EIF3J, PSMG1, LRP8, ATG3, GSTM2, EPG5, ADISSP, CEP120, SNW1, SLC38A2, UNC5B, PFKFB2, PCDHB11, PHLDB2, PDCD2L, FPGS, TSLIG3B, MAOA, CENPC, BRWD1, CPEB3, EBPL, ANXA11,
SLC30A5, SPRR3, SOD3, OR1J1, NUP98, OGFOD2, BICDL1, PI4K2B, PHYKPL, GRHPR, COX17, STK33, VPS4B, WFDC8, PPP2R2D, MYADML2, NT5DC1, ITFG2, ACTR1A, COPRS, CEP295NL, FHDC1, MOSPD2, POLR1F, MAP4K5,
CRYGS, DIS3, SENP8, MYPOP, TMEM33, CD3G, ATAD3A, CRKL, C1orf159, ERC1, HADHB, MRPL34, ACAT2, MRE11
